# TG(22:2(13Z,16Z)/22:5(7Z,10Z,13Z,16Z,19Z)/18:4(6Z,9Z,12Z,15Z))

Organism: Homo sapiens
Source: Harmonizome dataset HMDB Metabolites of Enzymes
Set type: metabolite
Association: protein-metabolite associations by manual literature curation
Measurement: association by literature curation

Genes (34):
APOA1, APOA4, APOA5, APOB, APOC3, APOE, CD36, CEL, CES1, CETP, CPT1A, CPT1B, CPT2, DGAT1, DGAT2, LIPA, LIPC, LIPE, LIPF, LIPG, LPL, MGLL, MOGAT1, MOGAT2, MOGAT3,
MTTP, P4HB, PLB1, PNLIP, PNLIPRP1, PNLIPRP2, PNPLA3, PNPLA4, SLC27A1

Link: http://www.hmdb.ca/metabolites/HMDB54615
